Relations of Homo sapiens EPN3 in curated interaction databases, through Pathway Commons

EPN3 interacts with AHCY (IntAct) [PMID 28877994]; ALKBH5 (BioGRID) [PMID 35831314]; ARIH1 (IntAct/BioGRID) [PMID 26186194, 28514442, 33961781]; BTBD1 (IntAct/BioGRID) [PMID 26186194, 28514442, 33961781]; BTBD9 (BioGRID) [PMID 26186194, 33961781]; C10orf88 (BioGRID) [PMID 33961781]; CASP2 (IntAct/BioGRID) [PMID 26186194, 28514442, 33961781]; CDC27 (BioGRID) [PMID 26186194]; CDH1 (BioGRID) [PMID 25468996]; CMPK1 (BioGRID) [PMID 35831314]; CTSD (IntAct) [PMID 32814053]; CTTN (IntAct) [PMID 28877994]; DAZAP2 (IntAct/BioGRID) [PMID 32296183]; DTX2 (BioGRID) [PMID 35198878]; EHD1 (BioGRID) [PMID 21115825]; EHD2 (BioGRID) [PMID 21115825]; EPN1 (IntAct/BioGRID) [PMID 21115825, 26186194, 28514442, 33961781]; EPN2 (IntAct/BioGRID) [PMID 26186194, 28514442, 33961781]; EPS15 (BioGRID) [PMID 21115825]; ESR2 (BioGRID) [PMID 29509190]; FAM168A (IntAct/BioGRID) [PMID 32296183]; FEM1B (IntAct/BioGRID) [PMID 26186194, 28514442, 33961781]; HRAS (BioGRID) [PMID 30639242]; HSP90B1 (IntAct/BioGRID) [PMID 30021884]; HSPA1L (BioGRID) [PMID 26186194].
EPN3 interacts with INSIG2 (BioGRID) [PMID 32322062]; KCTD10 (IntAct/BioGRID) [PMID 26186194, 28514442, 33961781]; KCTD3 (IntAct/BioGRID) [PMID 26186194, 28514442, 33961781]; LAPTM5 (BIND/IntAct/BioGRID/HPRD) [PMID 15231748]; LITAF (IntAct/BioGRID) [PMID 32296183]; MIB1 (IntAct/BioGRID) [PMID 28514442, 33961781]; MID1 (IntAct/BioGRID) [PMID 26186194, 28514442, 32296183, 33961781]; MID2 (IntAct/BioGRID) [PMID 26186194, 28514442, 33961781]; NAPA (IntAct) [PMID 28877994]; NAPG (IntAct) [PMID 28877994]; NTAQ1 (IntAct/BioGRID) [PMID 32296183]; PHGDH (IntAct/BioGRID) [PMID 26186194, 28514442, 28877994, 33961781]; PLEKHA7 (IntAct) [PMID 28877994]; RALBP1 (BioGRID) [PMID 20709745]; RBM47 (BioGRID) [PMID 33961781]; RNF11 (BIND/IntAct/BioGRID/HPRD) [PMID 15231748, 32814053]; RNF8 (IntAct/BioGRID) [PMID 32296183]; RPN1 (IntAct) [PMID 28877994]; RPRD1B (IntAct) [PMID 28877994]; RPS27A (IntAct/BioGRID) [PMID 32296183]; RPSA (IntAct) [PMID 28877994]; RRBP1 (IntAct) [PMID 28877994]; RSPRY1 (IntAct) [PMID 28877994]; RTCB (BioGRID) [PMID 35271311]; SAFB (IntAct) [PMID 28877994].
EPN3 interacts with SDC4 (IntAct) [PMID 28877994]; SEC13 (IntAct) [PMID 28877994]; SEC23A (IntAct) [PMID 28877994]; SEC23B (IntAct) [PMID 28877994]; SEC24C (IntAct) [PMID 28877994]; SEH1L (IntAct) [PMID 28877994]; SEMA7A (IntAct) [PMID 28877994]; SEPHS1 (IntAct) [PMID 28877994]; SEPTIN2 (IntAct) [PMID 28877994]; SEPTIN7 (IntAct) [PMID 28877994]; SERPINH1 (IntAct) [PMID 28877994]; SET (IntAct) [PMID 28877994]; SETD1A (IntAct) [PMID 28877994]; SF1 (IntAct) [PMID 28877994]; SFPQ (IntAct) [PMID 28877994]; SGF29 (IntAct) [PMID 28877994]; SGTA (IntAct) [PMID 28877994]; SH3GL1 (IntAct) [PMID 28877994]; SH3KBP1 (IntAct) [PMID 28877994]; SHKBP1 (IntAct/BioGRID) [PMID 26186194, 28514442, 28877994, 33961781]; SIPA1L3 (IntAct) [PMID 28877994]; SLBP (IntAct) [PMID 28877994]; SMN1 (IntAct) [PMID 28877994]; SMN2 (IntAct) [PMID 28877994]; SMTN (IntAct) [PMID 28877994].
EPN3 interacts with SMURF1 (IntAct/BioGRID) [PMID 26186194, 28514442, 33961781]; SNRNP70 (IntAct) [PMID 28877994]; SNW1 (IntAct) [PMID 28877994]; SNX9 (IntAct) [PMID 28877994]; SORBS1 (IntAct) [PMID 28877994]; SORBS2 (IntAct) [PMID 28877994]; SPINT1 (IntAct) [PMID 28877994]; SPTAN1 (IntAct) [PMID 28877994]; SPTBN1 (IntAct) [PMID 28877994]; SQSTM1 (IntAct) [PMID 28877994]; SRC (IntAct) [PMID 28877994]; SRRM2 (IntAct) [PMID 28877994]; SRRT (IntAct) [PMID 28877994]; SSR1 (IntAct) [PMID 28877994]; STOML2 (IntAct) [PMID 28877994]; STON2 (IntAct) [PMID 28877994]; TMEM276 (BioGRID) [PMID 26186194, 28514442, 33961781]; TNFAIP1 (BioGRID) [PMID 33961781]; TNKS (IntAct/BioGRID) [PMID 26186194, 28514442, 33961781]; TNKS2 (IntAct/BioGRID) [PMID 26186194, 28514442, 33961781]; TOP3B (BioGRID) [PMID 35748872]; TPD52L1 (BioGRID) [PMID 33961781]; TRIM26 (IntAct/BioGRID) [PMID 32296183]; TRIM32 (BioGRID) [PMID 26186194]; UBB (IntAct/BioGRID) [PMID 26186194, 28514442, 33961781].
EPN3 interacts with UBC (BioGRID) [PMID 31494268, 31699778]; UBR1 (IntAct/BioGRID) [PMID 28514442, 33961781]; VPS39 (IntAct/BioGRID) [PMID 26186194, 28514442, 33961781]; WFS1 (IntAct) [PMID 32814053]; YJU2B (BioGRID) [PMID 33961781]; YWHAE (IntAct/BioGRID) [PMID 31980649]; ZC3H10 (BioGRID) [PMID 33961781]; ZFTRAF1 (IntAct/BioGRID) [PMID 26186194, 28514442, 33961781].